oxidoreductase activity, acting on the CH-NH2 group of donors, NAD or NADP as acceptor
Drosophila melanogaster, Gene Ontology annotations

Catalysis of an oxidation-reduction (redox) reaction in which a CH-NH2 group acts as a hydrogen or electron donor and reduces NAD+ or NADP.

Identifier: GO:0016639
Parent terms: is a oxidoreductase activity, acting on the CH-NH2 group of donors
Child terms with annotated genes: amino-acid dehydrogenase [NAD(P)+] activity (2)
Aspect: molecular function
Evidence codes: IEA electronic annotation

Genes annotated directly (3):
- CG9674 (uncharacterized protein): enables, IEA
- Gdh (Glutamate dehydrogenase): enables, IEA
- bb8 (big bubble 8): enables, IEA
